Organism: Mus musculus
Source: miEAA, miRWalk Organs mature

microRNAs (3):
- mmu-miR-106b-5p
- mmu-miR-216a-5p
- mmu-miR-93-5p

microRNA set: Clone Cells
